GO Biological Process Annotations 2023
Organism: Homo sapiens
Source: Harmonizome
curated annotations of genes with biological processes

## AMPA glutamate receptor clustering
The receptor clustering process in which alpha-amino-3-hydroxy-5-methyl-4-isoxazole propionate (AMPA) receptors are localized to distinct domains in the cell membrane. (Gene Ontology, GO_0097113)
Genes: APOE, DLG4, NLGN1, SHANK3

## cellular response to cGMP
Any process that results in a change in state or activity of a cell (in terms of movement, secretion, enzyme production, gene expression, etc.) as a result of a cGMP (cyclic GMP, guanosine 3',5'-cyclophosphate) stimulus. (Gene Ontology, GO_0071321)
Genes: HCN2, HCN4, PDE2A, PDE3A, RAPGEF2

## L-alanine catabolic process, by transamination
The chemical reactions and pathways resulting in the breakdown of L-alanine by transamination. (Gene Ontology, GO_0019481)
Genes: AGXT2

## ventricular cardiac muscle cell differentiation
The process in which a relatively unspecialized cell acquires specialized features of a ventricular cardiac muscle cell. Cardiac muscle cells are striated muscle cells that are responsible for heart contraction. The ventricle is the part of the heart that pumps blood out of the organ. (Gene Ontology, GO_0055012)
Genes: BMP10, HEY2, MEF2C, NKX2-5, NKX2-6

## cellular response to ethanol
Any process that results in a change in state or activity of a cell (in terms of movement, secretion, enzyme production, gene expression, etc.) as a result of an ethanol stimulus. (Gene Ontology, GO_0071361)
Genes: ADCY7, GLRA1, GLRA2

## negative regulation of exit from mitosis
Any process involved in the inhibition of progression from anaphase/telophase (high mitotic CDK activity) to G1 (low mitotic CDK activity). (Gene Ontology, GO_0001100)
Genes: RGCC

## regulation of vitamin metabolic process
Any process that modulates the frequency, rate or extent of the chemical reactions and pathways involving a vitamin, one of a number of unrelated organic substances that occur in many foods in small amounts and that are necessary in trace amounts for the normal metabolic functioning of the body. (Gene Ontology, GO_0030656)
Genes: CLYBL

## cAMP transport
Genes: ABCC4, ABCC5

## regulation of cobalamin metabolic process
Genes: CLYBL

## podocyte cell migration
The orderly movement of a podocyte from one site to another, often during the development of a multicellular organism or multicellular structure. A podocyte is a specialized kidney epithelial cell. (Gene Ontology, GO_0090521)
Genes: ANLN, DAAM2, KANK1, KANK2, ROCK1, TESK1

## endocardial cushion to mesenchymal transition
A transition where an endocardial cushion cell loses apical/basolateral polarity, severs intercellular adhesive junctions, degrades basement membrane components and becomes a migratory mesenchymal cell. (Gene Ontology, GO_0090500)
Genes: ACVRL1, EFNA1, ENG, HAS2

## enucleate erythrocyte differentiation
The process in which a myeloid precursor cell acquires specialized features of an erythrocyte without a nucleus. An example of this process is found in Mus musculus. (Gene Ontology, GO_0043353)
Genes: CEBPG, ID2, TSPO2

## pseudopodium assembly
The assembly of a pseudopodium by rearrangement of the actin cytoskeleton and overlying membrane. (Gene Ontology, GO_0031269)
Genes: SRGAP2C, SRGAP3

## protein K27-linked deubiquitination
A protein deubiquitination process in which a K27-linked ubiquitin chain, i.e. a polymer of ubiquitin formed by linkages between lysine residues at position 27 of the ubiquitin monomers, is removed from a protein. (Gene Ontology, GO_1990167)
Genes: OTUD3, OTUD6A, USP15, YOD1

## nephron epithelium development
The process whose specific outcome is the progression of the nephron epithelium over time, from its formation to the mature structure. An epithelium is a tissue that covers the internal or external surfaces of an anatomical structure. The nephron epithelium is a tissue that covers the surface of a nephron. (Gene Ontology, GO_0072009)
Genes: FOXC1

## peroxisome transport along microtubule
The directed movement of a peroxisome along a microtubule, mediated by motor proteins. (Gene Ontology, GO_0036250)
Genes: PEX14

## pentitol metabolic process
The chemical reactions and pathways involving pentitols, any alditol with a chain of five carbon atoms in the molecule. (Gene Ontology, GO_0019519)
Genes: SORD

## regulation of 1-phosphatidylinositol-3-kinase activity
Genes: AGAP2

## tubulin deacetylation
The removal of an acetyl group from tubulin. An acetyl group is CH3CO-, derived from acetic [ethanoic] acid. (Gene Ontology, GO_0090042)
Genes: FLNA, HDAC6, SIRT2

## JUN phosphorylation
The process of introducing a phosphate group into a JUN protein. (Gene Ontology, GO_0007258)
Genes: MAPK8

## positive regulation of macrophage proliferation
Genes: CSF1R, IL34, MAPK1, MAPK3, PTK2

## microglial cell proliferation
The expansion of a microglial cell population by cell division. (Gene Ontology, GO_0061518)
Genes: CLU, CX3CL1, TREM2

## glucuronoside catabolic process
The chemical reactions and pathways resulting in the breakdown of glucuronosides, compound composed of a hydroxy compound linked to a glucuronate residue. (Gene Ontology, GO_0019391)
Genes: ABHD10, GUSB

## detection of bacterial lipoprotein
The series of events in which a bacterial lipoprotein stimulus is received by a cell and converted into a molecular signal. Bacterial lipoproteins are lipoproteins characterized by the presence of conserved sequence motifs called pathogen-associated molecular patterns (PAMPs). (Gene Ontology, GO_0042494)
Genes: SSC5D

## response to bleomycin
Genes: DDX11, TIMELESS

## gamma-aminobutyric acid receptor clustering
Genes: GPHN, LHFPL4, SHISA7

## terpenoid transport
The directed movement of terpenoids into, out of or within a cell, or between cells, by means of some agent such as a transporter or pore. Terpenoids are a class of compounds characterized by an isoprenoid chemical structure and include derivatives with various functional groups. (Gene Ontology, GO_0046865)
Genes: ABCB1, POLR2D, STRA6

## negative regulation of erythrocyte apoptotic process
Any process that stops, prevents or reduces the frequency, rate or extent of erythrocyte apoptotic process. (Gene Ontology, GO_1902251)
Genes: EPO

## intestinal D-glucose absorption
Genes: SLC5A1

## meiotic spindle checkpoint signaling
Genes: CHFR, TTK

